Organism: Homo sapiens
Source: MSigDB 2026.2.Hs, GO biological process

Members (42):
- ARRDC4 (arrestin domain containing 4)
- DDX3X (DEAD-box helicase 3 X-linked)
- DHX35 (DEAH-box helicase 35)
- DHX9 (DExH-box helicase 9)
- HMGB1 (high mobility group box 1)
- HMGB2 (high mobility group box 2)
- HSP90AA1 (heat shock protein 90 alpha family class A member 1)
- IFIH1 (interferon induced with helicase C domain 1)
- IRF1 (interferon regulatory factor 1)
- IRF3 (interferon regulatory factor 3)
- IRF5 (interferon regulatory factor 5)
- IRF7 (interferon regulatory factor 7)
- ISG15 (ISG15 ubiquitin like modifier)
- MAVS (mitochondrial antiviral signaling protein)
- OAS1 (2'-5'-oligoadenylate synthetase 1)
- OAS2 (2'-5'-oligoadenylate synthetase 2)
- OAS3 (2'-5'-oligoadenylate synthetase 3)
- POLR3A (RNA polymerase III subunit A)
- POLR3B (RNA polymerase III subunit B)
- POLR3C (RNA polymerase III subunit C)
- POLR3D (RNA polymerase III subunit D)
- POLR3F (RNA polymerase III subunit F)
- POLR3G (RNA polymerase III subunit G)
- PTPN11 (protein tyrosine phosphatase non-receptor type 11)
- RIGI (RNA sensor RIG-I)
- RIOK3 (RIO kinase 3)
- RIPK2 (receptor interacting serine/threonine kinase 2)
- RNF135 (ring finger protein 135)
- STING1 (stimulator of interferon response cGAMP interactor 1)
- TBK1 (TANK binding kinase 1)
- TLR2 (toll like receptor 2)
- TLR3 (toll like receptor 3)
- TLR4 (toll like receptor 4)
- TLR7 (toll like receptor 7)
- TLR8 (toll like receptor 8)
- TLR9 (toll like receptor 9)
- TOMM70 (translocase of outer mitochondrial membrane 70)
- TRADD (TNFRSF1A associated via death domain)
- TRAF3IP3 (TRAF3 interacting protein 3)
- TRIM56 (tripartite motif containing 56)
- TRIM65 (tripartite motif containing 65)
- ZC3HAV1 (zinc finger CCCH-type containing, antiviral 1)

Gene set: GOBP_POSITIVE_REGULATION_OF_INTERFERON_BETA_PRODUCTION
positive regulation of interferon-beta production
Exact source: GO:0032728
